polycystic ovarian syndrome; polycystic ovary syndrome
Homo sapiens, Harmonizome dataset GAD Gene-Disease Associations

disease cluster belonging to disease group reproduction (Genetic Association Database)

Set type: disease
Association: gene-disease associations curated from genetic association studies
Measurement: genetic association by data aggregation from genome-wide association and other genetic association studies

Genes (59):
PRKAA2 GSTM1 HSD17B2 CYP19A1 INHBA EPHX1 FEM1B OCTN3 PPARD H6PD PLA2G7 PGR HLA-A PPARG LEP AGT IRS1 SRD5A2 AKR1C3 GDF9 INSR SERPINE1 SHBG IGF1R GSTT1
POMC TNF SRD5A1 APOE IL6 AR STK11 BMP15 HSD17B6 SGTA ACVR2A SMAD4 CYP17A1 CYP11A1 FEM1A AMHR2 AMH ENPP1 FBN3 INS IRS2 IL10 FSHR CAPN5 ADIPOQ
CYP1A1 IL1A INSL3 IL1B INHBB PPARGC1A PLAU PRKAG3 HLA-DRB1
